Organism: Homo sapiens
Source: Harmonizome dataset Rummagene Transcription Factor Associations 2026
Set type: transcription factor
Association: gene-transcription factor associations from automated text-mining of biomedical literature
Measurement: association by text-mining

Genes (53):
RORA, PTPN7, TAT, FDXR, ABCG2, CHMP1A, KIF4A, SPSB2, PNO1, ERRFI1, IER5, C2CD4B, NCAPH, MAP3K21, STIP1, EPHB3, TRIR, DCUN1D4, GADD45B, ASTN2, NRIP3, FOXO1, CASP4, SAT1, USPL1,
ACOT12, HELZ, METTL27, ABR, HSPA5, PHKA1, CNPY3, CALHM2, VSNL1, CYCS, CLDN14, ZFHX4, RIMOC1, PRH1, DPY19L3, SMIM14, POU6F2, TIGAR, HIPK3, MTHFD2, SLC12A1, CUX2, ANG, ITM2C, ERICH2,
PTPRS, E2F8, CLASP1

Set: PMC12211054-spectrum.00100-25-s0002.pdf-13-ZNF595_ZNF595
Study: PMC12211054
